DEPDC5
Homo sapiens, miEAA, NPInter mature

microRNAs (7):
hsa-miR-133a-3p, hsa-miR-133b, hsa-miR-3132, hsa-miR-323a-3p, hsa-miR-331-3p, hsa-miR-544b, hsa-miR-582-3p
